MGI Mammalian Phenotype 2017
Organism: Mus musculus
Source: Enrichr
Each entry lists genes associated with a phenotype.

## MP:0009522 submandibular gland hypoplasia
Genes: Nfib, Prdm16, Fgf10, Fgfr2

## MP:0009524 absent submandibular gland
Genes: Edn1, Twsg1, Satb2, Fgf10, Pitx1, Fgfr2

## MP:0009525 abnormal submandibular duct morphology
Genes: Prdm16, Fgf10, Ece1

## MP:0009544 abnormal thymus epithelium morphology
Genes: Tbata, Rassf2, Tnfrsf11a, Ltbr, Tnfsf11, Lta, Rag1

## MP:0009545 abnormal dermis papillary layer morphology
Genes: Gorab, Uros, Fbn1, Fgfr2

## MP:0009552 urinary bladder obstruction
Genes: Gstk1, Ccnb1, Slc3a1, Rxfp2

## MP:0009557 decreased platelet ADP level
Genes: Dock7, Bloc1s6, Rab27a

## MP:0009560 absent epidermis stratum granulosum
Genes: Chuk, Irf6, Sfn

## MP:0009570 abnormal right lung morphology
Genes: Nog, Lama5, Fgfr2

## MP:0009580 increased keratinocyte apoptosis
Genes: Cebpb, Sharpin, Klf10, Pkp3, Ikbkg, Ppard

## MP:0009584 decreased keratinocyte proliferation
Genes: Fermt1, Cdkn1b, Shh, Ppp1r13l, Itgb3, Ppard, Ift27, TP63

## MP:0009590 increased gonad tumor incidence
Genes: Fen1, Nbn, Men1

## MP:0009591 increased liver adenocarcinoma incidence
Genes: Trim62, Atad5, Aurkb

## MP:0009594 abnormal corneocyte envelope morphology
Genes: Krt1, Abca12, Cyp26b1, Tmem79, Trpv3

## MP:0009596 abnormal stratum corneum lipid matrix formation
Genes: Krt10, Ppard, Slurp1, Cers3

## MP:0009599 thick epidermis stratum granulosum
Genes: Abca12, Krt2, Sgpp1

## MP:0009600 hypergranulosis
Genes: Krt2, Hr, Ahr, Krt10, Gsdma3

## MP:0009608 abnormal epidermal lamellar body morphology
Genes: Elovl1, Scd1, Abca12, Dgat2, Snap29, Cd44, Cers3

## MP:0009615 abnormal zinc homeostasis
Genes: Slc30a8, Slc30a7, Slc30a4, Slc39a5

## MP:0009619 abnormal optokinetic reflex
Genes: Cadps2, Fzd4, Grid2, Prdm13

## MP:0009623 enlarged inguinal lymph nodes
Genes: Prkch, Gpr132, Irf2, Plcd1, Hr, Nos2

## MP:0009628 absent brachial lymph nodes
Genes: Cxcl13, Ltb, Lta, Tnf, Nfkb2

## MP:0009631 enlarged axillary lymph nodes
Genes: Prkch, Top3b, Plcd1

## MP:0009633 absent cervical lymph nodes
Genes: Il7, Tnfsf11, Ltb, Lta, Ikzf1, Tnf, Map3k14, Nfkb2

## MP:0009634 absent popliteal lymph nodes
Genes: Il7, Ctnnb1, Ltb, Lta, Tnf, Tox

## MP:0009644 uremia
Genes: Pkd1, Col4a4, Slc3a1, Umod, Uox, Slc4a4

## MP:0009646 urinary bladder inflammation
Genes: Grhpr, Gstk1, Chrna3, Slc33a1, Scara5, Mep1a, Esr2

## MP:0009651 abnormal eyelid development
Genes: Map3k1, Tcf7l1, Limk2, Ikzf2, Egfr

## MP:0009652 abnormal palatal rugae morphology
Genes: Ednrb, Tbx22, Sostdc1

## MP:0009656 delayed chorioallantoic fusion
Genes: Stk11, Sumo2, Tmed2, Pnpla6, Tbx4

## MP:0009658 increased placenta apoptosis
Genes: Slk, Mecp2, Ssr3, Pnpla6

## MP:0009671 abnormal uterus physiology
Genes: Cav1, Nr1h2, Pgr, Esr1, Nr4a1

## MP:0009676 abnormal hemostasis
Genes: Rgs18, Itga2b, Gata1

## MP:0009681 abnormal pyramidal decussation morphology
Genes: Dcc, Bhlhe22, Ntn1

## MP:0009688 abnormal spinal cord central canal morphology
Genes: Vit, Cited2, Napa, Ntn1

## MP:0009698 heart hemorrhage
Genes: Tmsb4x, Igf2r, Wnk1, Ift140, Lmf1, Tab1

## MP:0009705 abnormal midgut morphology
Genes: Dnah5, Wnt5a, Rdh10

## MP:0009713 enhanced conditioned place preference behavior
Genes: Per2, Chrna4, Homer2, Homer1, Atp1a3, Oprm1

## MP:0009728 abnormal calcaneum morphology
Genes: Hoxa11, Tent5a, Fmn1, Bmpr1b

## MP:0009732 ventricular premature beat
Genes: Des, Ryr2, Gja1, Kcna1, Nhlh1, Casq2, Scn1a

